Set: MYO1
Species: Saccharomyces cerevisiae
Database: YeastEnrichr library PPI Hubs BioGRID 2018
Set type: interaction partners of the named gene

Genes (160):
ABP1, ACT1, ADH1, ALD4, ALT1, APE2, ARD1, ATG17, ATP1, ATP2, ATP4, BDF1, BMS1, BNI5, BTT1, BZZ1, CAM1, CCM1, CCR4, CDC19, CHS2, CIC1, COF1, COG3, COX20,
COY1, CSE4, CTF19, CYK3, DAL82, DHH1, DOS2, DRS1, DSC3, DYN1, EAF6, EBP2, ECM29, EGD1, EMI1, END3, ENP1, ENT2, ERG5, FBA1, FMP32, FUR4, GCN5, GDB1, GPM1,
GYP5, HCR1, HOF1, HOM2, HRP1, HSC82, HSP104, HSP78, HTA1, ILS1, INN1, IQG1, IVY1, KAR2, KEL2, KRI1, KRR1, LAA1, LRS4, MAK21, MCM5, MDM1, MIL1, MLC1, MLC2,
MLP1, MMT2, MPS3, MRPL50, MSS116, MYO1, MYO2, MYO4, NCA2, NCE102, NOP13, NOP15, NOP2, NTR2, NUF2, NUG1, OLA1, OST1, PCK1, PDI1, PFK2, PKC1, PMR1, PSP1, PUB1,
PUF3, PWP1, PXA2, RGC1, RGI2, RPA190, RPL22A, RPL30, RPL31A, RPL36A, RPL5, RPL6A, RPS12, RPS1B, RRP5, RTN1, SAM1, SAS10, SBP1, SCC2, SEC2, SHE4, SKS1, SLU7, SMI1,
SMY1, SNI445, SNP1, SPA2, SPR3, SRO9, SSA1, SSE1, STE50, STI1, STV1, TAF1, TAF12, TAH11, TMA23, TRX2, TSC11, TUP1, TYE7, UBI4, UFE1, UPA1, VAB2, VAS1, VPS20,
VPS5, VPS60, VPS64, VTS1, WHI4, WSS1, YAF9, YLR287C, YNL208W, YTA6
